mitotic sister chromatid cohesion
Homo sapiens, miEAA, miRPathDB GO Biological process mature

microRNAs (7):
hsa-miR-4693-5p, hsa-miR-342-5p, hsa-let-7b-5p, hsa-miR-21-5p, hsa-miR-4278, hsa-miR-215-5p, hsa-miR-1911-5p
